GO term: intestinal D-glucose absorption
Species: Rattus norvegicus
Database: Gene Ontology annotations
Description: Uptake of D-glucose into the blood by absorption from the small intestine.
Identifier: GO:0001951
Parent terms: is a intestinal hexose absorption
Aspect: biological process
Evidence codes: ISO sequence orthology; ISS sequence or structural similarity; TAS traceable author statement

Genes annotated directly (4):
- Slc5a1 (solute carrier family 5 member 1): involved in, TAS PMID:15829715; ISS; ISO
- Ezr (ezrin): involved in, ISO
- Vil1 (villin 1): involved in, ISO
- Pls1 (plastin 1): involved in, ISO
